protein secretion
Danio rerio, Gene Ontology annotations

The controlled release of proteins from a cell.

Identifier: GO:0009306
Parent terms: is a protein transport; is a secretion by cell; is a establishment of protein localization to extracellular region; is a protein localization to extracellular region
Child terms with annotated genes: insulin secretion (6); secretion of lysosomal enzymes (1); Wnt protein secretion (2); prolactin secretion (1)
Aspect: biological process
Evidence codes: IBA biological aspect of ancestor; IMP mutant phenotype

Genes annotated directly (1):
- trappc11 (trafficking protein particle complex subunit 11): acts upstream of or within, IMP PMID:26912795

Genes annotated directly: involved in, IBA (5):
mia3, mon1a, tango2, svbp, tmem167a

Further genes annotated to more specific terms (10):
- vip (vasoactive intestinal peptide)
- ptprnb (protein tyrosine phosphatase receptor type Nb)
- wls (Wnt ligand secretion mediator)
- porcn (porcupine O-acyltransferase)
- nagpa (N-acetylglucosamine-1-phosphodiester alpha-N-acetylglucosaminidase)
- park7 (parkinson protein 7)
- ptprn2 (protein tyrosine phosphatase receptor type N2)
- ptprna (protein tyrosine phosphatase receptor type Na)
- hnf1bb (HNF1 homeobox Bb)
- hnf1ba (HNF1 homeobox Ba)
